Gene set: MPT_INCREASED_LARGE_INTESTINE_ADENOCARCINOMA_INCIDENCE
Species: Mus musculus
Database: MSigDB 2026.2.Mm, tumour phenotype ontology
Description: higher than normal incidence of a malignant neoplasm of epithelial cells in the large intestine
Exact source: MP:0009310

Members (8):
Bub1b, Lig4, Tgfb1, Pole, Ltbp4, Apc, Il10, Rnf20
